# ZNF385C (zinc finger protein 385C)

Organism: Homo sapiens
Source: ChEA3 tissue library, brain
Content: genes co-expressed with the factor in samples of this tissue

Co-expressed genes (300):
RP11-266L9.1 CATSPERB SMU1 IKZF3 SKA2 RDH8 CABP4 CYP2C58P TRIM45 TNFRSF9 FAM197Y3 RP11-307A17.2 CCDC200 CTCFL SLC19A3 LDHAL6CP NHLRC4 LECT2 RP11-15G8.1 PDE6A KCNK6 RP5-1000K24.2 TCF23 FOXL2NB ZNF286A
G6PC1 RP11-286N22.8 TMEM236 AMD1P4 RP11-229P13.2 FAM221A PKD1L2 AC013470.8 FBXO48 SEC14L6 SLC30A2 KIR3DX1 CA5A HCAR1 RP11-515E23.1 LRRC74B CYP17A1 SHISAL2A RDH16 SIGLEC11 GTF2IP7 CYP1A2 KLHL33 UGT2A1 ACSM2A
TMEM105 ZNF662 ANKRD10 RP11-169L17.3 RP11-453N18.1 OTUD6A EFCAB3 GALR1 RP11-9L18.2 AP006285.1 AP006285.2 HTN1 KCNA7 TCAM1P LDLRAD1 METTL8 RP1-76C18.1 ZNF716 ADGRE2 ZNF785 SH2D3A INSL6 ANKLE1 ADH4 COLEC11
LY9 F2RL3 CLEC4E RSF1 C1orf141 USHBP1 RP1-217P22.2 ZC3H11D CIROZ CNOT9 DUOX2 NPM1P41 NLRP12 FYB2 WTIP TRIM72 MRLN TRPM4 TPTE2P2 LYL1 NECTIN4 LINC02898 TMPRSS11B GCSAML PTPN7
MARCKSL1P2 OLA1P3 HSD17B2 GGT6 PCDHGA1 FCAR PARP15 SLFN12L ZNF471 ARL17B NPFFR1 NIBAN3 WFDC1 ZNF383 RHEX RP11-74M13.4 SACK1F CA6 THRAP3 AL365202.1 SERPINA10 IYD MCOLN2 TECRL FAM197Y7
UGT1A1 C1orf56 TOGARAM2 NUGGC ARID2 CCDC38 DPYSL2 GADL1 MCOLN3 ATP5PBP3 RNF125 CASP14 GFI1B ZNF969P GSDMA CSNK1A1 SLC14A2 AC008072.1 RP11-749H20.3 RP4-635E18.9 ACER1 NCMAP ZBTB8B CRACR2A MAP1B
GIPR FAM76A AICDA BSND IL12RB1 EHHADH PTGR2 MDM4 CASP10 TSLIG3C TAC4 KLRD1 MEIOC GPR4 MRPS17P1 XPNPEP3 PLIN5 NDE1P2 TRIM73 MCTP2 MYLK3 RP1-274L7.4 C2orf81 APOC1P1 AC131263.1
ARHGAP15 CTD-2311M21.2 PTBP2 CFAP107 ATP6V0D2 HYAL4 ALPK1 KCP STK31 TOB1 SLC6A20 SLX4IP FFAR2 TNFAIP8 LIX1 PTGIR SPMIP5 PLAC8 SDR42E1 AC016712.1 PABPC1P11 RP11-490K7.4 SCART1 SLC22A11 OCLN
FGD2 REXO1L1P RP11-153M7.3 PCDHB1 MS4A10 TCAF2 MYCBPAP PRDM14 MTO1 SLC5A5 PATE4 AKR1B15 ANKS4B ZNF500 POTEC C16orf54 SFTPB MYOM3 C1orf167 CCL28 DYNAP KCNE4 ZNF554 APELA HAMP
RP11-568K15.1 TRA2A CNOT2 EPPIN SLC22A25 SNRNP40 ZNF793 AC073065.3 ACSM3 SHC4 ZNF660 TRAPPC2 TASL VNN3P PINLYP PNPLA1 MIR1915HG KCNJ5 IQCF3 PLA2G4D MTPAP CTC-281F24.3 DAAM1 SLC52A1 DDX50P1
RP11-44F14.1 SLC5A1 CFAP69 LAT2 IZUMO1 GSG1 C5AR2 DOCK8-AS1 SRSF6 CLN3 ZNF891 PDCD4 CPLX4 ADGRF1 HPSE ACKR2 NANOG SLC25A45 CASP2 RP11-153I24.5 TBC1D24 LSM12 DENND2C DZANK1 AC010287.1
SLC15A1 SULT2A1 CAPZA1 EIF3EP2 TLCD2 VWA5B1 DSG3 FAM117B RAX2 SPN ADNP CTD-2521M24.4 SLC1A6 RP11-386I23.1 CRX DHRS2 PAFAH1B2 KCNE1 SLC25A34 CYP4F3 BCL10 PAN3 AC073551.1 CLEC4C NXNL2
